Organism: Homo sapiens
Source: Enrichr library Enrichr Users Contributed Lists 2020
Set type: gene lists contributed by users
Resource: https://maayanlab.cloud/Enrichr

Genes (284):
AAK1, ACTB, ACTG1, ACTN3, ACTR1A, ADAM10, ADRM1, AGGF1, AKT1, ALDH6A1, ALPG, ALPI, ALPP, ANXA4, ARHGDIA, ARPC2, ARPC4, ASB1, ATP2A2, ATP6AP2, ATP6V0E1, ATP6V1D, ATRN, ATXN2L, B2M,
BCL3, BLMH, BMPR2, BNIP1, BNIP3, BTF3, C2CD2L, CA1, CAND1, CANX, CAP1, CAPN7, CCNL2, CD99, CENPT, CIRSR, CLTB, COBLL1, COL1A1, COL8A2, COTL1, COX17, CPD, CREB1, CRIM1,
CRNKL1, CSNK1E, CSTF1, CTTN, DAG1, DAP3, DAZAP2, DDOST, DDX19A, DESI1, DGKG, DHDDS, DLGAP4, DLST, DNASE2, DZIP3, EGLN2, EIF1AX, EIF1AY, EIF3B, EIF3E, EIF4B, ELOVL6, EMC2, EMC6,
ENDOG, ENSA, ERCC1, ERP29, EXOSC4, FABP7, FAM171A1, FAM216A, FARSA, FBN1, FJX1, FKBP4, FLT3LG, FN1, FNTA, FXR1, GAK, GAS2L1, GDI1, GGCX, GLG1, GLT8D2, GLUL, GM2A, GNA11,
GNB1, GSPT1, GYG1, GYS1, HAND1, HGS, HRH1, IL24, IL6ST, IMPDH1, ITFG1, KCMF1, KLC2, KLHL20, KTN1, LAMP1, LARP7, LDLRAP1, LRRC36, LRRC47, LYPLA2, MAP3K2, MAP3K7, MAP4, MATR3,
MBTPS1, MDH2, MIER2, MNMIP1, MPHOSPH8, MRPL52, MTUS1, MUL1, MYBBP1A, NAA10, NAAA, NAALADL1, NACA, NBR1, NCLN, NDUFB2, NECAP1, NF2, NIP7, NIPBL, NMI, NNT, NOC2L, NOP14, NOP16,
NR2C1, NT5C1B, NT5C1B-RDH14, NTRK2, NUPR1, OSBPL10, OSBPL9, PAK2, PAM16, PANK4, PAPOLA, PCMT1, PCMTD2, PCOLCE, PCYOX1, PEX14, PEX3, PHF3, PHLDA2, PI4KB, PLEKHJ1, PLXNA1, PNLIPRP1, POLR2H, PRPF40A,
PRR13, PRRX1, PSMD2, PSME3, PSTPIP2, PTDSS2, PTGIS, PTPN1, PTRH2, QKI, RAB1B, RAB1C, RAB7A, RABEP1, RABGGTA, RAC3, RAD17, RAN, RANBP2, RANGAP1, RBM5, REXO4, RFK, RIF1, RND2,
RNF13, RNF40, RPL23, RPL3, RPL4, RPLP0, RPLP0P6, RPS18, RPS6KA3, RTF1, SAMD4A, SCARB2, SCD, SEC63, SEL1L3, SETD3, SF3B1, SFI1, SFXN1, SH3BGRL, SHARPIN, SIRT3, SLAMF7, SLC25A11, SLC25A17,
SLC25A37, SLCO2B1, SMARCA2, SMARCE1, SNAPC3, SNX11, SNX24, SRGN, SRSF5, SRSF8, SSNA1, STARD7, STAT2, STK39, STMN2, STOML1, STUB1, SUMO1, SYT5, TAOK2, TBC1D1, TBC1D10B, TBC1D5, TCF7L2, TMEM127,
TMEM222, TMEM62, TNPO3, TP53, TPI1, TPP1, TPR, TPTEP2-CSNK1E, TRAPPC4, TSPAN13, TSR3, TUG1, TXNDC9, TYROBP, UBA1, UBE2N, UBE2NL, UBE4B, UBXN4, UNC13B, VAMP2, VCAN, VCP, VPS4A, WFDC2,
WSB2, YWHAB, ZBTB14, ZBTB18, ZC3H3, ZCCHC24, ZDHHC18, ZMYM2, ZNF287

Set: GTEx correlation, dataset: 9mdth
